Organism: Mus musculus
Source: singleCellBase
Tissue: Patellar tendon

Markers, PMID 31768046 (2):
- Prg4 (proteoglycan 4 (megakaryocyte stimulating factor, articular superficial zone protein))
- Tppp3 (tubulin polymerization-promoting protein family member 3)

Cell type: Sheath cells, Patellar tendon
Papers: A Tppp3+Pdgfra+ tendon stem cell population contributes to regeneration and reveals a shared role for PDGF signalling in regeneration and fibrosis
